# ZNF550 (zinc finger protein 550)

Organism: Homo sapiens
Source: ChEA3 tissue library, muscle
Content: genes co-expressed with the factor in samples of this tissue

Co-expressed genes (300):
OOSP1, AC004381.8, KRTAP5-2, REG3A, RP5-937E21.8, AC025263.3, RP11-403I13.4, TMEM247, LMAN1L, PDZK1P1, GS1-600G8.4, CEACAM20, CPLX3, RNASE2, TCL1B, ENPP7P3, YTHDF3, CTD-2666L21.1, PPP1R2P1, ANTXRLP1, SCAMP1, GLUD1P6, GIMD1, RP11-343C2.7, CYP4A26P,
SIGLEC22P, RP11-433C9.3, UOX, C3orf85, RP11-848G14.2, CTD-2285G11.1, PSPC1P1, CTD-2313N18.7, SAA2-SAA4, IGHE, C11orf97, AC005779.2, RP11-77K12.5, RP11-1223D19.2, RP11-343C2.9, MRPL35P3, MS4A15, FAM25BP, RP3-465N24.5, TDH, RP11-84A14.6, DEFB109B, PRSS2, XX-FW81066F1.2, ANKRD62P1,
RP11-322N21.2, SMURF2P1, PRSS51, PFN1P3, IMPA1P1, CYP4F2, RP11-23J9.7, RNF186, HSD3B1, RP11-586K12.13, NME2P1, DEFB131A, OR7E101P, CTC-479C5.6, CLEC20A, RP11-885B4.2, HSFY2, CCDC196, FAM25A, PGBD4P3, OR5BK1P, OR5H5P, HCG22, RP11-508N22.9, RP11-15B24.3,
FAM187B2P, TRIM26BP, RP11-73B2.6, RP4-614O4.11, RP11-553K23.2, RP11-382B18.5, AC090958.5, AC092835.2, CTD-2547E10.6, RNASE7, PKD1L3, RP11-402G3.5, WHR1B, SPTLC1P1, RP11-55J15.2, GJB4, ATXN3L, MUC22, AC144568.4, PARP4P3, SFTA2, AC003958.1, KRT41P, AC007389.1, RP11-131M6.1,
SIGLEC6, RNF2P1, RNY4P13, OR5BT1P, PPP1R2, RAB40AL, RP11-697N18.3, CSPG4P5, RP11-1221G12.2, RP11-262H14.11, SNX18P2, RP11-69H7.2, MIPEPP3, MGAM2, VPS11, RP11-141C7.5, DCP1A, ACMSD, RP11-403P17.5, RP11-369J21.13, ANTXRL, ENPP7P4, MT1X, DEFB109D, PPP1R2P2,
IFITM4P, RP11-1223D19.1, RP11-303G3.6, GOLGA8M, PPP1R2P6, CYP2G1P, AC009120.3, SRD5A2, TMEM139, SNX18P26, AL365273.1, RP11-106M3.2, LINC00674, XXBAC-BPG32J3.20, BP-2171C21.2, RP11-440I14.4, RP11-192N10.2, RP11-795F19.5, RP11-505K9.4, HLA-DRB6, RP11-294C11.9, RP11-529I21.2, CHST4, CALHM6, NR2E3,
OR4A40P, RP11-213G2.1, C3orf86P, ESRRAP2, RP11-407P15.1, RP11-844P9.2, PFN1P4, RP11-741G21.1, UBE2Q2P6, ULK4P2, AC090774.2, TEX21P, GRAMD4P2, SPINK7, ZBTB45P1, OR4N2, GS1-259H13.13, RP11-403I13.9, RP13-644M16.4, CSPG4P3Y, CSPG4P4Y, CD99P1, RNASE3, RP11-346J10.2, HMGN2P27,
RP11-206L10.8, ALPP, SPDYE18, LINC00431, HCG27, CYP4F25P, KRT18P12, ATE1OSP, RP11-474N8.9, CASP8AP2, RPS21P4, GPR79P, RP11-204M4.2, SMIM2, RP11-96L14.7, NBPF5P, AGAP13P, RP11-763B22.3, NUPR2, RP11-236F9.2, RPSAP41, RP11-81A22.5, RP11-322E11.6, RP11-145E5.5, RP11-475I24.9,
HMGN2P20, AC243587.1, HMGN2P5, RP11-119D9.4, SULT1A3, RP11-50E11.2, FCGR1A, RP11-495P10.10, RP11-402G3.3, SEPTIN14P19, STRIP1, ACSM4, RP11-119F19.4, DEFB109A, RP11-166N6.3, MOXD2P, AC010547.9, PGA4, NPM1P23, RP11-157L3.6, RP11-335G20.7, LA16C-306E5.2, DPPA2P4, UGT2B7, RP11-392E22.5,
ZP3RP, FAM74A3, H3P4, CELF6, TRGV3, RP11-274B21.13, UBE2Q2P16, RP11-686G8.1, OR6E1P, FKBP4, PGA5, ACKR5, CTC-459F4.6, CTC-295J13.3, LILRA3, CEP164P1, PIK3R6, TMED6, RP11-294C11.11, ALPI, NFATC3, EEF1DP2, ACR, MICE, TPTE2P3,
RP11-536P16.4, KIZ, IDSP1, RP11-466P24.5, AC018804.6, ZBTB32, RP11-113K21.3, CYP2G2P, AC016582.2, ABCB1, RP13-33H18.1, PAIP2, RP11-746M1.8, C20orf204, OR2C3, SRP54-AS1, TMEM238L, CHRM1, RP11-104G3.2, AC000095.12, RP11-83J16.3, RP11-23J9.6, KCNE2, RP11-672F9.1, GJA9,
XXBAC-BPG181B23.6, CFAP99, NKX6-2, TMEM61, RP11-248C1.3, MISFA, RP11-746M1.2, RP11-478C6.2, ENDOU, TRGV4, AP005242.1, GLUD1P3, AC131097.4, AGAP10P, KIF28P, FRG2KP, HLA-J, NOL12, LMO7DN, AC005255.5, OR2A1, AF011889.5, AP002884.2, PLGLB2, FAM91A3P
